optc
Homo sapiens, Harmonizome dataset GeneRIF Biological Term Annotations

opticin. Opticin belongs to class III of the small leucine-rich repeat protein (SLRP) family. Members of this family are typically associated with the extracellular matrix. Opticin is present in significant quantities in the vitreous of the eye and also localizes to the cornea, iris, ciliary body, optic nerve, choroid, retina, and fetal liver. Opticin may noncovalently bind collagen fibrils and regulate fibril morphology, spacing, and organization. The opticin gene is mapped to a region of chromosome 1 that is associated with the inherited eye diseases age-related macular degeneration (AMD) and posterior column ataxia with retinosa pigmentosa (AXPC1). [provided by RefSeq, Jul 2008] (NCBI Entrez Gene Database, 26254)

Set type: biological term
Association: gene-biological term associations from literature-supported statements describing functions of genes
Measurement: association by literature curation

Genes (2):
EPYC OPTC
